# immunodeficiency 114

Organism: Xenopus laevis
Source: Alliance of Genome Resources disease annotations
Evidence codes: IEA electronic annotation

A primary immunodeficiency disease that is characterized by the onset of oral ulcers and recurrent skin and respiratory infections in early infancy and that has material basis in homozygous mutation in the SLC19A1 gene on chromosome 21q22.

Associated genes (1):
- slc19a1.L (solute carrier family 19 (folate transporter), member 1 L homeolog): implicated via orthology, IEA based on SLC19A1 (Hsa)

Identifier: DOID:0061080
Synonyms: folate-responsive immunodeficiency 114; IMD114
Parent terms: is a autosomal recessive disease; is a primary immunodeficiency disease
